Set: e-box binding
Species: Homo sapiens
Database: Harmonizome dataset GO Molecular Function Annotations 2015
Description: Interacting selectively and non-covalently with an E-box, a DNA motif with the consensus sequence CANNTG that is found in the promoters of a wide array of genes expressed in neurons, muscle and other tissues. (Gene Ontology, GO_0070888)
Link: http://amigo.geneontology.org/amigo/term/GO:0070888
Set type: molecular function

Genes (33):
- AHR (aryl hydrocarbon receptor)
- ASCL1 (achaete-scute family bHLH transcription factor 1)
- ASCL2 (achaete-scute family bHLH transcription factor 2)
- BHLHE40 (basic helix-loop-helix family member e40)
- BHLHE41 (basic helix-loop-helix family member e41)
- BMAL1 (basic helix-loop-helix ARNT like 1)
- BMAL2 (basic helix-loop-helix ARNT like 2)
- CIART (circadian associated repressor of transcription)
- CLOCK (clock circadian regulator)
- GATA3 (GATA binding protein 3)
- HAND2 (heart and neural crest derivatives expressed 2)
- LMO2 (LIM domain only 2)
- MYC (MYC proto-oncogene, bHLH transcription factor)
- MYF5 (myogenic factor 5)
- MYF6 (myogenic factor 6)
- MYOD1 (myogenic differentiation 1)
- MYOG (myogenin)
- NEUROD1 (neuronal differentiation 1)
- NEUROD2 (neuronal differentiation 2)
- NEUROG1 (neurogenin 1)
- NEUROG2 (neurogenin 2)
- PER1 (period circadian regulator 1)
- PTF1A (pancreas associated transcription factor 1a)
- SCX (scleraxis bHLH transcription factor)
- SREBF2 (sterol regulatory element binding transcription factor 2)
- TAL1 (TAL bHLH transcription factor 1, erythroid differentiation factor)
- TCF12 (transcription factor 12)
- TCF21 (transcription factor 21)
- TCF3 (transcription factor 3)
- TCF4 (transcription factor 4)
- TFAP4 (transcription factor AP-4)
- TWIST1 (twist family bHLH transcription factor 1)
- ZEB1 (zinc finger E-box binding homeobox 1)
